Gene list: KYSE510 OESOPHAGUS
Species: Homo sapiens
Database: Enrichr library Cancer Cell Line Encyclopedia
Set type: genes highly expressed in a cancer cell line relative to other lines
Resource: https://portals.broadinstitute.org/ccle/home

Genes (46):
- SERPINB3 (serpin family B member 3)
- ESR1 (estrogen receptor 1)
- PPFIA1 (PPFI scaffold protein A1)
- FADD (Fas associated via death domain)
- MRPL21 (mitochondrial ribosomal protein L21)
- LOC727869
- MUC4 (mucin 4, cell surface associated)
- TPRXL (tetrapeptide repeat homeobox like (pseudogene))
- RDH16 (retinol dehydrogenase 16)
- ZFP64 (ZFP64 zinc finger protein)
- S1PR5 (sphingosine-1-phosphate receptor 5)
- CXCR2 (C-X-C motif chemokine receptor 2)
- KRTAP4-8 (keratin associated protein 4-8)
- OLR1 (oxidized low density lipoprotein receptor 1)
- LPAR3 (lysophosphatidic acid receptor 3)
- NADSYN1 (NAD synthetase 1)
- FAT2 (FAT atypical cadherin 2)
- CNOT3 (CCR4-NOT transcription complex subunit 3)
- H19 (H19 imprinted maternally expressed transcript)
- BMP5 (bone morphogenetic protein 5)
- LOC731223
- FBXO2 (F-box protein 2)
- MRPL13 (mitochondrial ribosomal protein L13)
- NR2E1 (nuclear receptor subfamily 2 group E member 1)
- SAMD12 (sterile alpha motif domain containing 12)
- LOC338862
- DHCR7 (7-dehydrocholesterol reductase)
- DLK2 (delta like non-canonical Notch ligand 2)
- IL22RA2 (interleukin 22 receptor subunit alpha 2)
- NOXO1 (NADPH oxidase organizer 1)
- CXCL17 (C-X-C motif chemokine ligand 17)
- KHDC1L (KH domain containing 1 like)
- KRT15 (keratin 15)
- LINC03040 (long independently transcribed non-coding RNA 3040)
- WNT4 (Wnt family member 4)
- APOD (apolipoprotein D)
- DLGAP1-AS1 (DLGAP1 antisense RNA 1)
- USP14 (ubiquitin specific peptidase 14)
- RPRD1A (regulation of nuclear pre-mRNA domain containing 1A)
- TMEM52B (transmembrane protein 52B)
- LY6D (lymphocyte antigen 6 family member D)
- ADH1C (alcohol dehydrogenase 1C (class I), gamma polypeptide)
- CD200R1 (CD200 receptor 1)
- FCF1 (FCF1 rRNA-processing protein)
- PSAPL1 (prosaposin like 1)
- SERPINB4 (serpin family B member 4)
